microRNA set: positive regulation of protein localization to Cajal body
Species: Homo sapiens
Database: miEAA, miRPathDB GO Biological process mature

microRNAs (1):
hsa-miR-935
